ENTPD1 (Homo sapiens): relations recorded in MSigDB transcription factor motif sets

ENTPD1 has its expression controlled by CEBPG; CRX; FOXO4; IRF8; MAZ; MEIS1; OR5I1; PAX4; POU1F1; POU2F1; RUNX1; SMAD1; SRY; VSX1.